cargo receptor complex
Macaca mulatta, Gene Ontology annotations

Any protein complex that is part of a membrane and which functions as a cargo receptor.

Identifier: GO:0062137
Parent terms: is a membrane protein complex
Child terms with annotated genes: retrograde cargo receptor complex, Golgi to ER (2); p24 cargo receptor complex (9)
Aspect: cellular component
Evidence codes: IBA biological aspect of ancestor; IEA electronic annotation

Genes annotated directly (2):
- LMAN1 (lectin, mannose binding 1): part of, IEA
- MCFD2 (multiple coagulation factor deficiency 2, ER cargo receptor complex subunit): part of, IBA; IEA

Further genes annotated to more specific terms (11):
TMED10, TMED9, ERGIC2, TMED7, ERGIC3, TMED3, TMED4, TMED6, TMED5, TMED2, TMED1
